Organism: Caenorhabditis elegans
Source: Alliance of Genome Resources disease annotations
Evidence codes: IEA electronic annotation

Associated genes (1):
- fln-1 (Calponin-homology (CH) domain-containing protein;FiLamiN (actin binding protein) homolog): implicated via orthology, IEA based on FLNA (Hsa)

Disease: otopalatodigital syndrome type 1
An otopalatodigital syndrome spectrum disorder characterized by cleft palate, mild skeletal anomalies including digital anomalies, and conductive deafness caused by ossicular anomalies that has material basis in heterozygous or hemizygous mutation in exon 3, 4, or 5 of the FLNA gene on chromosome Xq28.
Identifier: DOID:0111783
Synonyms: OPD1; OPD I SYNDROME; OPD syndrome 1; Opd Syndrome, Type 1; oto-palato-digital syndrome, type 1; oto-palato-digital syndrome, type I
Parent terms: is a X-linked dominant disease; is a otopalatodigital syndrome spectrum disorder
